# transcription regulatory region nucleic acid binding (GO:0001067)

Organism: Mus musculus
Source: miEAA, GO Annotations indirect mature

microRNAs (7):
- mmu-miR-340-5p
- mmu-miR-466f-3p
- mmu-miR-466q
- mmu-miR-344d-3p
- mmu-miR-466l-3p
- mmu-miR-410-3p
- mmu-miR-344e-3p
